Organism: Mus musculus
Source: miEAA, NPInter mature

microRNAs (3):
mmu-miR-345-3p, mmu-miR-544-3p, mmu-miR-674-3p

microRNA set: Arhgap11a
